regulation of renal sodium excretion
Macaca mulatta, Gene Ontology annotations

Any process that modulates the amount of sodium excreted in urine over a unit of time.

Identifier: GO:0035813
Parent terms: is a regulation of excretion; is a regulation of renal system process
Regulates: regulates renal sodium excretion
Aspect: biological process
Evidence codes: IEA electronic annotation

Genes annotated directly (1):
- CORIN (corin, serine peptidase): involved in, IEA
